# Venous Retinal Branch Occlusion

Organism: Homo sapiens
Source: Harmonizome dataset DisGeNET Gene-Disease Associations
Set type: disease
Association: gene-disease associations curated from genetic association studies
Measurement: genetic association by data aggregation from genome-wide association and other genetic association studies

Genes (24):
- PLXNA2 (plexin A2)
- ADIPOQ (adiponectin, C1Q and collagen domain containing)
- CCL2 (C-C motif chemokine ligand 2)
- PANK3 (pantothenate kinase 3)
- TTR (transthyretin)
- VEGFA (vascular endothelial growth factor A)
- CAV1 (caveolin 1)
- VHL (von Hippel-Lindau tumor suppressor)
- AGTR1 (angiotensin II receptor type 1)
- SEMA3A (semaphorin 3A)
- MMP2 (matrix metallopeptidase 2)
- HPSE (heparanase)
- PNP (purine nucleoside phosphorylase)
- F2 (coagulation factor II, thrombin)
- LOXL1 (lysyl oxidase like 1)
- F5 (coagulation factor V)
- SERPINC1 (serpin family C member 1)
- CYBA (cytochrome b-245 alpha chain)
- HPSE2 (heparanase 2 (inactive))
- BCL2 (BCL2 apoptosis regulator)
- TNF (tumor necrosis factor)
- MTHFR (methylenetetrahydrofolate reductase)
- HIF1A (hypoxia inducible factor 1 subunit alpha)
- COX8A (cytochrome c oxidase subunit 8A)

Link: https://www.disgenet.org/browser/0/1/0/C0339505
